microRNA set: Arfgef1
Species: Mus musculus
Database: miEAA, miRTarBase mature

microRNAs (1):
mmu-miR-541-5p
